Organism: Homo sapiens
Source: Orphanet rare diseases and associated genes

Associated genes (1):
- GGCX (gamma-glutamyl carboxylase): disease-causing germline mutation(s), PMID:24739904

Disease: Pseudoxanthoma elasticum-like skin manifestations with retinitis pigmentosa
A rare, genetic, dermis elastic tissue disorder characterized by yellowish skin papules (resembling pseudoxanthoma elasticum) located on the neck, chest and/or flexural areas associated with loose, redundant, sagging skin on trunk and upper limbs, and retinitis pigmentosa, in the absence of clotting abnormalities. Patients present reduced night and peripheral vision, as well as optic nerve pallor, retinal pigment epithelium loss, attenuated retinal vessels and/or black pigment intra-retinal clumps.
Identifier: ORPHA:436274
Parent terms: is a Genetic dermis elastic tissue disorder; is a Rare disorder with progressive generalized retinal disorder as a major feature
